Organism: Homo sapiens
Source: TFLink, small- and large-scale evidence

Targets (2):
APOBEC3D, SLC15A1

Transcription factor: ZNF280C (zinc finger protein 280C)
